Organism: Gallus gallus
Source: Gene Ontology annotations
Aspect: biological process
Evidence codes: IEA electronic annotation

Genes annotated directly: involved in, IEA (4):
ZDHHC9, TRAF2, ZDHHC5, TRAF1

GO term: positive regulation of pyroptotic inflammatory response
Any process that increases the frequency, rate or extent of a pyroptotic inflammatory response.
Identifier: GO:0140639
Parent terms: is a positive regulation of inflammatory response
Regulates: positively regulates pyroptotic inflammatory response
